Transcription factor: HOXC13 (homeobox C13)
Species: Homo sapiens
Database: ChEA3 tissue library, all tissues
Content: genes co-expressed with the factor in samples of this tissue

Co-expressed genes (300):
FOXA1 HOXC11 AC099535.4 GATA3 KRT8 ESRP2 ACTG1P14 CTD-2313D3.1 KRT18 SMARCD2 XBP1 MTCO1P42 SACK1H EPN3 CENPB KRT80 FKBP4 AKT1 BCAS3 MSX2 G6PD TRIM37 GRHL2 GIPC1 ZBTB42
PTPA STARD10 JUP ZNF703 EIF4G1 RPS2P7 ACTBP2 STC2 ANKRD52 MAZ SLC25A10 NHSL3 ADAM15 RHOD CYB561 IRAK1 HDGF HOXC10 EIF3B CDH1 LRATD2 TSKU ESR1 ZNF217 HSPB1
CERS2 AKT1S1 GJD3 PIEZO1 SLC2A4RG RAB1B NME2 PSMD6 ADRA2C JPT2 SAPCD2 H2AX APH1A SPDEF BCL9L RPS2P5 SLC7A5 AP1S1 U2AF2 PPM1D MYBL2 ZNF768 PRPF19 LRRC59 EEF1A2
SPTSSB TFF1 CANT1 RARG NACC1 SLC9A2 CACNG4 DAG1 LA16C-3G11.7 ZNF598 CLDN4 RHOB TRAF7 FOXC1 IGSF3 PKP3 CLPTM1L SOWAHB SPR ALYREF NCOA3 NHERF1 SF3B4 CLUH TMEM132A
PPP1R14B ANXA9 PPDPF IPO4 GNB2 AP1M2 BLTP2 UBE2M THEM6 STUB1 SPINT1 SSH3 DCLRE1B PRMT6 ADRM1 CBX4 SENP3 SCRIB RPS6KB1 IRX5 RPL8 RAD23B JAG2 HID1 CCDC85C
SLC1A5 UBA1 AHCY DYNC2I2 CSDE1 E2F1 WDR5 CNOT12 HR PES1 SULF2 SLC27A4 TRIM28 SLC4A2 ZMYND19 TRIP13 ALDH3B2 MEPCE FOXM1 LSR ERGIC1 CORO1B USP32 RAB25 GANAB
S100A16 SEMA3F CEP170B UBQLN4 SEC16A TFAP2A CDC42BPG PRSS22 VANGL1 HOXC4 CLTC TNFRSF12A BMP7 PRELID1 RHOV TRAP1 IRF2BP1 TBX2 TUBA8 EPHB4 UBE2S SMG8 PKM GCN1 PIP5K1A
PKMYT1 MRPS34 MRPL12 KRT19 RPUSD1 RNF40 CDKN2A PACSIN3 H2AJ CCT3 HOXC12 IQANK1 CDK16 NHERF2 INTS1 PSMD3 HNRNPL IARS2 RP11-40A7.2 HNRNPUL1 ACTN4 NOC2L MNX1 PTGES2 NSUN2
INPPL1 DDX54 BAMBI TUBB4B TMEM250 ERF GSE1 ADIPOR2 MCCC2 TAOK2 HNRNPAB CPT1A MYO1C CAPNS1 ARF3 PRCC PTBP1 GRINA SLC52A2 NELFB CCDC47 PGAM5 PCNX3 FBXL19 SMG5
SLC3A2 GNPNAT1 SLC39A1 XPOT VPS37C SEC61A1 ZNF664 PIK3R2 HMG20B RCC1 DHCR7 UBE2Z FAM120A MYO5C PROM2 CLTB TSSK5P EEF2 MYBBP1A RNF187 TRPS1 FTSJ3 HASPIN TRMT61A DOK7
NELFCD CDC42BPB SF3B3 ST14 LDOC1 EIF3C ENTR1 GTF3C1 RPL7A SAMD11 PRRC2A CHERP LRRC45 DHX37 TBC1D9B ATAD3A INCENP NAA10 CELSR2 HDLBP UBL4A CLDN9 STIP1 ZNF777 TRAF4
TOMM40 MBTPS1 SPINT2 SH3GLB2 TEAD4 RACGAP1 PPIA DVL3 PRLR CCDC86 FAM50A IRS1 EMD PWWP2B RANGAP1 USP5 DVL1 SLC25A1 UBE3C GPR107 PLXNB2 BRIP1 RTN4RL1 KHSRP EIF5A
